Set: BL2763 (HNRNPU)
Species: Homo sapiens
Database: Harmonizome dataset NURSA Protein Complexes
Set type: protein complex
Association: protein-protein complex associations by identification of protein in complex recovered using IP-MS
Measurement: protein complex by immuno-precipitation followed by mass spectrometry

Genes (210):
ACTG2, AIP, ALYREF, ANLN, API5, ARF3, ARF4, BACC1, BLM, BRD4, C4B, C8orf33, CASP7, CCT2, CCT3, CCT8, CD1A, CDC42BPA, CDC42EP4, CDC5L, CKAP5, CLASP1, CLTCL1, CNOT7, COIL,
COPZ1, CPSF7, CREB3L3, CWC25, DBT, DDB1, DDX17, DDX21, DDX39A, DDX3Y, DDX46, DDX5, DEK, DHX15, DKC1, DLAT, DLST, DMAP1, DSP, EEF1A1, EIF4A2, ELOA, ELOB, ELOC, EPRS1,
ERC1, ESRP2, EXOSC10, EXOSC2, FASN, FHL3, FKBP15, FLNA, GATAD2B, GCN1, GTF2H3, GTF2H4, GTF2I, GTF2IRD2B, GTF3C1, GTF3C4, GTF3C5, H2AC7, HAPLN4, HCFC1, HDAC1, HDLBP, HEATR1, HLTF, HNRNPA0,
HNRNPK, HNRNPM, HNRNPU, HOOK2, HSP90AA1, HSP90AB1, HSPA1B, HSPA1L, HSPA2, HSPA5, HSPA6, HSPA8, KCNQ4, KHSRP, KIF23, KIF2C, KLHL7, LMNA, LOC649201, LRRC40, MAD1L1, MATR3, MDC1, MED17, MIDEAS,
MKI67, MSH6, MTREX, MYBBP1A, MYPOP, NACC1, NAT10, NHP2, NOLC1, NOP10, NOP56, NOP58, NUMA1, NUP133, NUP153, NUP160, NUP98, PARP1, PBRM1, PCBP1, PCBP2, PCBP3, PCMTD2, PDCD10, PHF8,
POLR1A, POLR1B, POLR1C, POLR1E, POLR1G, POLR2E, POLR2H, PRPF19, PRPF40A, PTBP1, PTGFRN, RAD50, RAN, RANGAP1, RBBP7, RBM25, RBM39, RFC1, RFC2, RFC3, RFC5, RIF1, RPL11, RPL13, RPL3,
RPL31, RPL7A, RPLP0, RPLP2, RPRD2, RPS16, RPS17, RPS8, RUVBL1, RUVBL2, S100A8, SEPTIN9, SF3B1, SF3B2, SFPQ, SGPL1, SHMT1, SMARCA5, SMARCC2, SMARCE1, SMC1A, SMC3, SNRNP200, SNRPA1, SNRPG,
SNU13, SORBS1, SPTBN1, SRP14, SUB1, TARDBP, TBL1XR1, TBL3, TCOF1, TOP1, TOP1MT, TOP2A, TOP2B, TPX2, TRIP13, TTK, TUBA1C, TUBA3E, TUBA4A, TUBB, TUBB2A, TUBB4B, TUBB6, TUBB7P, TXN,
U2AF1, UBA52, UBE4A, UBQLN4, URB1, USE1, VIM, XPO4, XRCC5, ZEB2
